microRNA set: cellular response to lipopolysaccharide (GO:0071222)
Species: Mus musculus
Database: miEAA, GO Annotations mature

microRNAs (10):
- mmu-miR-146a-5p
- mmu-miR-223-3p
- mmu-miR-149-3p
- mmu-miR-99a-5p
- mmu-miR-155-5p
- mmu-miR-487b-3p
- mmu-miR-20a-5p
- mmu-miR-21a-5p
- mmu-miR-350-3p
- mmu-miR-17-5p
